Organism: Bos taurus
Source: Gene Ontology annotations
Aspect: biological process
Evidence codes: IBA biological aspect of ancestor; IEA electronic annotation; ISS sequence or structural similarity

Genes annotated directly (1):
- ABHD2 (abhydrolase domain containing 2, acylglycerol lipase): involved in, ISS; IBA

Genes annotated directly: involved in, IEA (5):
- ESR1 (estrogen receptor 1)
- GPER1 (G protein-coupled estrogen receptor 1)
- OR51E2 (olfactory receptor family 51 subfamily E member 2)
- PGR (progesterone receptor)
- ZDHHC7 (zinc finger DHHC-type palmitoyltransferase 7)

Further genes annotated to more specific terms (33):
PARK7, NEDD4, DAXX, KDM4C, NCOA1, CCDC62, ESR2, ESRRA, C16H1orf116, UBE3A, TMF1, RBFOX2, MED1, ESRRB, RXRB, DDX17, PDE3A, TRIP4, RXRA, RWDD1, SRC, AR, HNF4G, DNAJA1, WBP2,
RXRG, NKX3-1, DDX5, POU4F2, NR5A1, ESRRG, YWHAH, NR3C1

GO term: steroid hormone receptor signaling pathway
The series of molecular signals mediated by a steroid hormone binding to a receptor.
Identifier: GO:0043401
Synonyms: steroid hormone mediated signalling; steroid hormone-mediated signaling pathway
Parent terms: is a hormone-mediated signaling pathway; part of cellular response to steroid hormone stimulus
Child terms with annotated genes: nuclear receptor-mediated steroid hormone signaling pathway (39)
